Organism: Homo sapiens
Source: ChEA3, Enrichr query co-occurrence library
Content: the 300 genes that most often appear with the factor in gene lists submitted for enrichment analysis

Co-occurring genes (297):
NCOA3, BHLHE40, FEM1C, HOOK2, ATF3, EGR1, KLF6, PDPK1, CDKN1A, DUSP12, GADD45B, JUN, MXD1, FOXO3, MELTF, RYBP, PPP1R15A, BTG2, LCOR, KLF4, CPEB4, DDIT4, BTG1, KLF9, FOSL2,
GADD45A, TIPARP, PXDN, SRCAP, TNFAIP3, MCL1, TRAF3, AFF4, PMAIP1, TSC22D2, DUSP5, DDR2, PIK3R1, IRS2, NFKBIA, SGK1, FOS, TXNIP, SERPINB8, PFKFB3, AGO2, JUNB, NFIL3, VEGFA, SPAG9,
LRIG1, TRIB1, BCL6, PRNP, COLEC11, POLR1G, ABL2, EFNA2, BRIP1, ARRDC3, LONP1, ARID5B, DUSP10, HHAT, IER5, ABCA1, PLPPR3, SLC38A2, KLHL24, NR4A2, CREBRF, HIVEP2, JARID2, SLC38A1, RORA,
FNDC3B, CSRNP1, INSIG1, CHD2, ITM2C, CPEB2, MAFF, SOD2, IFRD1, MCM2, JMJD1C, NFAT5, ADM, ELL2, CTDSP2, AFF1, AURKB, CEMIP2, LRRFIP1, ZFP36, ZBTB10, NAMPT, DUSP6, OSER1, ETS2,
SMAD7, NFKBIZ, DPYSL2, KLF5, GDF15, MYC, CEBPB, IRF1, CHD6, ZFAND5, ETV3, KLF10, SLC30A1, KDM6B, PIM3, FOXO1, PHLDA1, ZFP36L1, RHOB, TGIF1, NOCT, SLC2A3, LDLR, MAFB, SPSB1,
HIF1A, PELI1, SQSTM1, NRIP1, CD55, ARL5B, HECA, HOOK1, NEDD4L, PPP1R15B, HMOX1, SIK1, DLEC1, ZFP36L2, MKNK2, DDIT3, HBP1, INSL3, ERRFI1, NUFIP2, CD44, GABARAPL1, ACSL1, DUSP4, CFLAR,
PKN1, ATXN1, CELSR1, SOX4, BCL2L11, HBEGF, PRKCSH, MAP1LC3B, JAG1, REL, SOCS3, PTP4A1, MRTFA, GNA13, JMY, NR4A3, TCF7L2, RND3, EIF1, IER3, CLIC4, KLF3, AKAP13, PTP4A3, THBS1,
CDK6, IRAK2, ID2, TNRC6B, NR3C1, DNAJB6, NABP1, UGCG, PPTC7, KIF1B, NEDD9, CHEK2, DHX8, WSB1, ENC1, NFKB2, DNAJB9, MED13L, MAP3K8, NIBAN1, SIRT1, MAFG, PDE4D, MEF2D, NFE2L2,
MAP2K3, RAPGEF2, BIRC3, CITED2, SLC2A1, SDC4, CD83, IL6ST, ZC3H12C, ABTB2, HSPA5, MYLIP, INO80D, RGS2, ZFHX3, NR1D2, ARID4B, ZSWIM6, FKBP5, NR4A1, ID3, FOXN3, FOSB, SERTAD1, FBXO32,
DHX15, FOXN2, SKIL, GNPDA1, TSC22D1, PTGS2, RBBP6, SMAD3, PRDM1, RICTOR, ZBTB20, FNIP2, HERPUD1, SLC25A36, TSC22D3, SLC20A1, DNAJB1, GATD3, RAPGEF1, TOP1, SLC7A11, VSIG2, KDM3A, SLC6A6, FZD9,
CHD9, JUND, ABHD2, EZR, BRD2, ZCCHC2, HNRNPU, PIGU, DNAJB4, KLF2, ZNF148, IVNS1ABP, CYTH1, DST, USP36, BAG3, HIPK2, TOB1, TFRC, SLC3A2, AHNAK, DNPEP, CRY2, CREB1, PDE4B,
GEM, NDRG1, SLC19A2, PLK3, MEF2A, TNIP1, ZC3H12A, TACC1, IRF2BP2, BCL3, ATP1B1, ZNFX1, CYLD, SERTAD2, B3GNT2, DCP1A, ZNF292, IER2, EIF5, HIVEP1, CBX4, NFKB1

Transcription factor: ZBTB43 (zinc finger and BTB domain containing 43)
